Organism: Homo sapiens
Source: Comparative Toxicogenomics Database

Marker or mechanism genes (156):
- ABCB1B: PMID 27602772
- ACSL4: PMID 27602772
- AHCY (adenosylhomocysteinase): PMID 27602772
- AHR: PMID 12597446
- ALB: PMID 19381893
- ALDH18A1: PMID 27602772
- ALDOA (aldolase, fructose-bisphosphate A): PMID 19381893
- ALK: PMID 20979469, 21823889, 22071784, 22135231, 22153831
- ALOX12B: PMID 30258081
- ALOX5: PMID 30258081
- ANP32A: PMID 27602772
- ANXA1: PMID 19381893
- ANXA5: PMID 19381893
- APEX1: PMID 27602772
- APOA1: PMID 19381893
- APOBEC3B (apolipoprotein B mRNA editing enzyme catalytic subunit 3B): PMID 23852168
- AQP4: PMID 27602772
- ARG1: PMID 27602772
- ARHGAP35: PMID 27158780
- ATP5PD: PMID 19381893
- BAP1: PMID 25231345
- BRAF: PMID 22135231, 26463840
- BZW2: PMID 27602772
- CAPG: PMID 19381893
- CCT5: PMID 27602772
- CLPTM1L: PMID 22675468
- CMTR2: PMID 27158780
- CREBBP: PMID 27158780
- CSRP3: PMID 27602772
- CYP2A13 (cytochrome P450 family 2 subfamily A member 13): PMID 18669584
- DDR2: PMID 26206333
- DOT1L: PMID 27158780
- EGFR: PMID 22071784, 22135231, 28144970
- EIF2B1: PMID 27602772
- EIF2B4: PMID 24366584
- EIF2B5: PMID 24366584
- EIF3E (eukaryotic translation initiation factor 3 subunit E): PMID 27602772
- EML4: PMID 22980554, 22999080
- ENO1: PMID 19381893, 27602772
- EP300: PMID 27158780
- ERCC1: PMID 21327329
- ERP29: PMID 19381893
- FASN: PMID 27602772
- FBL: PMID 27602772
- FKBP11: PMID 27602772
- FOXA1: PMID 34254728
- FOXO3: PMID 19380174
- GAPDH: PMID 27602772
- GAR1: PMID 27602772
- GART (phosphoribosylglycinamide formyltransferase, phosphoribosylglycinamide synthetase, phosphoribosylaminoimidazole synthetase): PMID 27602772
- GNG11: PMID 24366584
- GNPNAT1: PMID 27602772
- GOLM1: PMID 27602772
- GRWD1 (glutamate rich WD repeat containing 1): PMID 27602772
- H1F10: PMID 27602772
- H2BC4: PMID 27602772
- HELLS: PMID 27602772
- HK1 (hexokinase 1): PMID 27602772
- HK2: PMID 27602772
- HMGB2: PMID 24366584, 27602772
- HNRNPA1: PMID 27602772
- HRAS: PMID 26558449
- HSD17B10: PMID 19381893
- HSPB1: PMID 19381893
- IMPDH2: PMID 27602772
- IPO4: PMID 27602772
- IPO5: PMID 27602772
- JUNB: PMID 24366584
- KCNJ4: PMID 30512237
- KLF5: PMID 27158780
- KPNA2: PMID 27602772
- KRAS: PMID 22071784, 22135231, 24045185, 25184679, 26463840
- LDHA: PMID 27602772
- LINC01287: PMID 34254728
- LMNA: PMID 19381893
- LMNB1: PMID 27602772
- MAP2K1: PMID 22135231
- MIR3529: PMID 34254728
- MNX1-AS1: PMID 28114269
- MRE11: PMID 27602772
- MRPL12: PMID 27602772
- MRPS5 (mitochondrial ribosomal protein S5): PMID 27602772
- MS4A1: PMID 22514692
- MSH3: PMID 21327329
- MSH6: PMID 21327329
- MYC: PMID 26656844, 27602772
- NAA10: PMID 27602772
- NCAPG: PMID 34419073
- NIFK: PMID 27602772
- NOP56: PMID 27602772
- NOP58: PMID 27602772
- NPM1 (nucleophosmin 1): PMID 27602772
- NPM3: PMID 27602772
- NUCLEOLIN: PMID 27602772
- NUDT21: PMID 27602772
- OGG1: PMID 23951099
- PABPC4: PMID 27602772
- PCBD1: PMID 27602772
- PIGN: PMID 27602772
- PIGQ: PMID 27602772
- PIK3CA (phosphatidylinositol-4,5-bisphosphate 3-kinase catalytic subunit alpha): PMID 22135231
- POLR1D (RNA polymerase I and III subunit D): PMID 27602772
- PPAN: PMID 27602772
- PPP3CA: PMID 27158780
- PSAT1: PMID 27602772
- RANGRF: PMID 27602772
- RASA1: PMID 27158780
- RCL1: PMID 27602772
- RFC4: PMID 27602772
- RNASEH2A: PMID 34254728
- ROS1: PMID 22215748
- RPL10A: PMID 27602772
- RPL13A: PMID 27602772
- RPL27A: PMID 27602772
- RPL36A: PMID 27602772
- RPSA: PMID 27602772
- RRM1 (ribonucleotide reductase catalytic subunit M1): PMID 27602772
- RRM2: PMID 27602772
- RRS1: PMID 27602772
- SATB1: PMID 27602772
- SFN: PMID 19381893
- SFTPC: PMID 25851810
- SFXN1 (sideroflexin 1): PMID 27602772
- SHMT1: PMID 27602772
- SLC15A2: PMID 27602772
- SLC19A1: PMID 27602772
- SLC4A4: PMID 27602772
- SLC4A7: PMID 27602772
- SMARCC1: PMID 27602772
- SNORD22: PMID 27602772
- SNRPG: PMID 27602772
- SOD2: PMID 19381893
- SOS1: PMID 27158780
- SOX2 (SRY-box transcription factor 2): PMID 25184679
- SRM: PMID 27602772
- SRR: PMID 27602772
- STK11 (serine/threonine kinase 11): PMID 24793789
- STK39: PMID 27602772
- STRBP: PMID 27602772
- SUCLG2: PMID 27602772
- TF: PMID 19381893
- TIMM10: PMID 27602772
- TIMM8A1: PMID 27602772
- TK1: PMID 27602772
- TOMM40: PMID 27602772
- TOP2A: PMID 27602772
- TP53: PMID 26206333
- TP63: PMID 24880342
- TPI1: PMID 27602772, 37676967
- TTF1: PMID 25851810
- TYMS: PMID 27602772
- UCK2: PMID 27602772
- VAV1: PMID 27158780
- XPC: PMID 21327329, 27777383
- XRCC5: PMID 27602772
- XRCC6: PMID 27602772

Therapeutic target genes (2):
- MEOX1 (mesenchyme homeobox 1): PMID 34837450
- TNFSF10 (TNF superfamily member 10): PMID 24345465

Disease: Adenocarcinoma of Lung
Identifier: MESH:D000077192
